nuclear thyroid hormone receptor binding
Bos taurus, Gene Ontology annotations

Binding to a nuclear thyroid hormone receptor.

Identifier: GO:0046966
Parent terms: is a nuclear receptor binding
Aspect: molecular function
Evidence codes: IBA biological aspect of ancestor; IEA electronic annotation; ISS sequence or structural similarity

Genes annotated directly (1):
- MED1 (mediator complex subunit 1): enables, ISS; IBA; IEA

Genes annotated directly: enables, IEA (9):
GTF2H1, MED24, THRAP3, MED4, MED16, TAF7, MED17, TACC1, MED12
